GO term: clathrin-coated vesicle cargo loading, AP-3-mediated
Species: Mus musculus
Database: Gene Ontology annotations
Description: Formation of a macromolecular complex between proteins of the AP-3 adaptor complex and proteins and/or lipoproteins that are going to be transported by a clathrin-coated vesicle. In some cases, the AP-3 complex is a heterotetrameric AP-type membrane coat adaptor complex that, in some organisms, links clathrin to the membrane surface of a vesicle.
Identifier: GO:0035654
Synonyms: cargo loading into clathrin-coated vesicle, AP-3-mediated
Parent terms: is a clathrin-coated vesicle cargo loading
Aspect: biological process
Evidence codes: NAS non-traceable author statement

Genes annotated directly (7):
- Ap3d1 (adaptor-related protein complex 3, delta 1 subunit): involved in, NAS PMID:9545220
- Ap3b1 (adaptor-related protein complex 3, beta 1 subunit): involved in, NAS PMID:9545220
- Ap3s2 (adaptor-related protein complex 3, sigma 2 subunit): involved in, NAS PMID:9545220
- Ap3b2 (adaptor-related protein complex 3, beta 2 subunit): involved in, NAS PMID:9545220
- Ap3m2 (adaptor-related protein complex 3, mu 2 subunit): involved in, NAS PMID:9545220
- Ap3m1 (adaptor-related protein complex 3, mu 1 subunit): involved in, NAS PMID:9545220
- Ap3s1 (adaptor-related protein complex 3, sigma 1 subunit): involved in, NAS PMID:9545220

Complexes and other annotated entities (4):
- Neuronal AP-3 Adaptor complex, sigma3a variant: involved in, NAS PMID:9545220
- Neuronal AP-3 Adaptor complex, sigma3b variant: involved in, NAS PMID:9545220
- Ubiquitous AP-3 Adaptor complex, sigma3a variant: involved in, NAS PMID:9545220
- Ubiquitous AP-3 Adaptor complex, sigma3b variant: involved in, NAS PMID:9545220
